Gene-disease associations from all sources, text mining included, DisGeNET
Organism: Homo sapiens

Submucous cleft lip: GPC4, GPC3
Subperiosteal abscess: CRP
Subperiosteal bone formation: GALNT3
Subperiosteal bone resorption: CYP27B1, VDR, CYP2R1
Subretinal deposits: KIAA0586, CSPP1
Subretinal exudate: NDP
Subretinal fluid (finding): BEST1
Subretinal membrane: FN1, GFAP, VIM
Subretinal pigment epithelium hemorrhage: ATP6V1A, ATP6V1E1, ATP6V0A2
Subungual exostoses: CD38, IRS4, COL4A5, COL12A1
Subungual fibroma: IFNG, TSC1, TSC2
Subungual hyperkeratosis: KRT17, MBTPS2, SLURP1, CARD14, TRPV3
Subungual hyperkeratotic fragments: ATP2A2
Subungual keratoacanthoma: CTTN, MSH2, NFKB1
Succedaneous Teeth, Agenesis Of: WNT10A
Succinate-Coa Ligase Deficiency: SUCLA2, SUCLG1
Succinyl-CoA:3-oxoacid CoA transferase deficiency: OXCT1
Sucking reflex: NGLY1
Sucrase deficiency: SI
Sucrase-isomaltase deficiency, congenital: SI, ANPEP
Sucrose intolerance: MLXIPL
Sudden Infant Death with Dysgenesis of the Testes Syndrome: TSPYL1
Sudden Unexplained Death in Childhood: SCN1A
Sudden Unexplained Infant Death: SCN5A
Sudden arrhythmic death syndrome: SCN1B, SCN5A, SLN
Sudden loss of visual acuity: BRAF, CTNNB1, MEN1, AIP, CDH23
Sudden onset of sleep: DRD2
Sudden unexpected nocturnal death syndrome: SCN5A
Sudden visual loss: NDUFS4
Suicide: GRM1, CTPS2
Sulcus vocalis: FGF2
Sulfate measurement: HTT, CADPS2
Sulfatidosis: ARSA
Sulfatidosis, Juvenile, Austin Type: SUMF1, ARSA
Sulfatiduria: ARSA
Sulfite oxidase deficiency: SUOX, MOCS1, GPHN
Sulfocysteinuria: SUOX, UROD
Sulfoiduronate Sulfatase Deficiency: IDS
Sulfur granules: CYLD, TNMD, MFT2
Summer-Type Hypersensitivity Pneumonitis: IGAN1
